Organism: Homo sapiens
Source: ChEA3 tissue library, colon
Content: genes co-expressed with the factor in samples of this tissue

Co-expressed genes (300):
AGO4, OSBPL11, SNX2, ORMDL1, ZNF740, ZKSCAN4, WAC, GDI2, COP1, MIS12, ZNF24, MTPN, MAPK1, MOB1A, MTMR1, CCNY, DCK, TASOR, CNOT8, RPL19, TOPORS, ABCB10, ANKRD13A, ZNF625-ZNF20, RMP64,
DYRK1A, VPS26B, MAP3K7, TOP2B, FAM53B, KLHL2, THAP12, MAP3K4, AGGF1, TATDN2, NCOA4, SLC71A2, VAMP4, KDM3B, LRRC8D, MBP, SLC18B1, TBC1D4, CCDC117, KAT14, UBE2Q1, CDC40, CMTR1, ZNF12, DNAJC25-GNG10,
FIG4, INPP4A, ZNF182, RPL30, TPP2, GABPA, PPP4R1, RALBP1, INO80, DNAJA2, TRAPPC11, THOC1, ZBTB18, WDR82, USP25, RP11-320L11.2, BRD7, TRIP12, EEF1A1, RPL6, ZNF202, PPM1M, XPO6, ZNF318, ADAR,
MARCHF7, TMX3, PPP1R21, ZSCAN29, NUP50, RHOA, LSM14A, AC083899.3, UIMC1, RAF1, CANX, ALOX12, PRKAR1A, ZNF416, SPAST, MAP3K1, HMGN4, MSL1, ECPAS, CUL3, ZNF443, WDR37, ATMIN, SUN2, RYK,
MTMR12, RPS6, CAPRIN1, CDV3, BIVM-ERCC5, PPT1, PDS5A, AKAP8, RPL15, TMEM123, ZNF746, ZBED10P, RPS27, GMEB2, CSDE1, METTL4, TAPT1, AC125232.1, TAF5L, CNTRL, PYGO2, DHRS13, MEGF9, UBTF, FRG1DP,
RASA2, DCLRE1A, EPC2, MIOS, MTCP1, ALKBH8, ASF1A, ZBTB2, RASA3, USP1, SRPK2, TMX2P1, CTCF, JAK1, NIN, POLR2M, ZFP62, FBXO7, RCAN3, RBM27, CDC42SE1, EIF3D, ANXA7, AC011290.5, TRIM34,
IPO8, ZC3H11A, SNX18, MORC3, ABCB7, TRAV41, INTS9, FAM20B, BUD13, FAM199X, TEX22, RASGRP1, DCAF5, EEF1B2, RPL12, AL022067.1, PCMTD2, RBAK, FAM8A1, FBXL5, PTPRA, DESI2, PAPOLA, LBR, RPL7,
PDE7A, RANBP9, EIF3L, RP11-360D2.2, ZBTB34, AMIGO1, ZMYND11, USP24, EXOC5, TGFBRAP1, RNF6, PAFAH1B1, ATP6V1B2, MAP3K3, BCLAF1, CDKN1B, GALNT1, TOPBP1, FYN, RPL14, SLC7A6OS, TAF5, BCL11B, KCTD20, NUCKS1,
RAP1GDS1, PTDSS1, MAML1, RAB29, KBTBD7, OPRL1, CCDC43, ZCCHC2, RPS15A, PWWP2A, USP7, NSD1, PDIK1L, PIP4K2B, CUL4A, HEATR5B, PIK3CA, NT5M, YY1, ZFP91, PLCL2, C6orf62, CTD-2021K4.1, RP11-632K20.7, ZFP1,
ZSCAN26, POGK, RBM15B, TADA2B, ZBTB26, BLTP3B, TMEM43, DDX17, NARS1, ATAD1, IMPACT, SP1, NAP1L1, RPL27, GNRH1, COPB1, LMNB1, RBM4, CASC3, ZNF211, REPS1, KAT2B, TBCC, PRPSAP2, RBM12,
FBXO28, RPL26, UBN1, RPS3A, CTC-435M10.3, LEF1, UHMK1, PPM1A, MATR3, MAN2A1, PPP1R3D, DDX28, RTF2, FBXO11, NUP205, USP12, ETAA1, TRAPPC13, NUP133, MLH3, N4BP1, ACAP2, UFL1, RAD17, ANKIB1,
PPP4R2, XPO7, RAP2A, STAT5B, SMCHD1, PYURF, VPS41, ZNF146, C11orf21, RPL31, KLF12, ZNF189, TCF7, SNN, FBXL3, RPL11, GPR180, MTERF4, RETREG2, SLC7A6, STAG1, FAM149B1, DNM1L, NADK, MAP2K4

Transcription factor: ZBTB14 (zinc finger and BTB domain containing 14)
